Organism: Xenopus laevis
Source: Gene Ontology annotations
Aspect: biological process
Evidence codes: IEA electronic annotation

Genes annotated directly (3):
- hmox1.S: acts upstream of or within, IEA
- hmox1.L: acts upstream of or within, IEA
- hmox2.S: acts upstream of or within, IEA

GO term: heme oxidation
The chemical reactions and pathways resulting in the loss of electrons from one or more atoms in heme.
Identifier: GO:0006788
Synonyms: haem oxidation
Parent terms: is a heme metabolic process; part of porphyrin-containing compound catabolic process
